microRNA set: ARMCX3
Species: Homo sapiens
Database: miEAA, miRTarBase mature

microRNAs (4):
- hsa-miR-10a-5p
- hsa-miR-21-5p
- hsa-miR-377-3p
- hsa-miR-382-5p
